H19 action Rb-E2F1 signaling and CDK-Beta-catenin activity
Homo sapiens, miEAA, miRPathDB WikiPathways mature

microRNAs (50):
hsa-miR-101-3p, hsa-miR-106a-5p, hsa-miR-106b-5p, hsa-miR-1193, hsa-miR-1244, hsa-miR-138-5p, hsa-miR-146a-5p, hsa-miR-155-5p, hsa-miR-17-5p, hsa-miR-181a-5p, hsa-miR-193a-3p, hsa-miR-193b-3p, hsa-miR-199a-5p, hsa-miR-200c-3p, hsa-miR-203a-3p, hsa-miR-205-5p, hsa-miR-206, hsa-miR-20a-5p, hsa-miR-20b-5p, hsa-miR-21-3p, hsa-miR-21-5p, hsa-miR-212-3p, hsa-miR-214-3p, hsa-miR-224-5p, hsa-miR-26a-5p,
hsa-miR-27a-3p, hsa-miR-29a-3p, hsa-miR-30c-5p, hsa-miR-34a-3p, hsa-miR-34a-5p, hsa-miR-34b-3p, hsa-miR-34b-5p, hsa-miR-34c-5p, hsa-miR-3973, hsa-miR-4255, hsa-miR-4261, hsa-miR-432-3p, hsa-miR-448, hsa-miR-449a, hsa-miR-494-3p, hsa-miR-519d-3p, hsa-miR-576-3p, hsa-miR-6884-3p, hsa-miR-7845-5p, hsa-miR-875-3p, hsa-miR-888-5p, hsa-miR-892b, hsa-miR-9-3p, hsa-miR-96-5p, hsa-miR-98-5p
